Organism: Homo sapiens
Source: Harmonizome dataset GeneRIF Biological Term Annotations
Set type: biological term
Association: gene-biological term associations from literature-supported statements describing functions of genes
Measurement: association by literature curation

Genes (87):
ABCB1 ACE ADAM17 ADIPOQ ADORA3 ADRA2A ADRB2 AGTR1 ALOX5 ANPEP BCHE BRAF C6 CCL24 CCR3 CD40LG CEP68 CLDN7 CNTF COL26A1 COMT CTNNB1 CXCL8 CYP2C19 CYP2C9
CYSLTR1 CYSLTR2 DDR1 EGFR FPR2 FSIP1 GAS6 GP1BA GP5 GP6 HLA-DQA1 HLA-DRB4 HMOX1 HNMT HPGD IFNG IKBKB IL10 IL17RA ITGA2 ITGA2B ITGAM ITGB3 JAK1 KIFC1
LPA LTC4S MAPK14 MCL1 MYC NAT2 NFKB1 NOS3 OBSCN ODC1 P2RY1 PAFAH1B2 PAFAH1B3 PIK3CA PLAUR PPARA PTGIS PTGS1 PTGS2 RELA RGS7BP SAT1 SCARB1 SLC22A2 SOX7
STAT1 TAP1 TAP2 TBXA2R TBXAS1 TGFB1 TNF TP53 UGT1A UGT1A1 UGT1A6 VKORC1

Gene set: aspirin
